Bartonella quintana str. Toulouse: curated Gene Ontology annotations
Source: UniProt-GOA
Evidence codes: ISS sequence or structural similarity

ATP hydrolysis activity (molecular function, GO:0016887)
- virD4 (Type IV secretion system-coupling protein VirD4): enables, ISS
- virB11 (Type IV secretion system ATPase VirB11): enables, ISS
- virB4 (Type IV secretion system ATPase VirB4): enables, ISS

dihydrolipoyllysine-residue succinyltransferase activity (molecular function, GO:0004149)
- sucB (Dihydrolipoyllysine-residue succinyltransferase component of 2-oxoglutarate dehydrogenase complex): enables, ISS

cell outer membrane (cellular component, GO:0009279)
- virB9 (Type IV secretion system protein VirB9): located in, ISS
- virB10 (Type IV secretion system protein VirB10): located in, ISS

extracellular region (cellular component, GO:0005576)
- virB2 (Type IV secretion system pilin protein VirB2): located in, ISS

pilus (cellular component, GO:0009289)
- virB2: located in, ISS

plasma membrane (cellular component, GO:0005886)
- virB10: located in, ISS
- virB8 (Type IV secretion system protein VirB8): located in, ISS
- virB6 (Type IV secretion system protein VirB6): located in, ISS
- virB11: located in, ISS
- virB4: located in, ISS
- virB3 (Type IV secretion system protein VirB3): located in, ISS
- virB2: located in, ISS
